GO term: adenylate cyclase-activating G protein-coupled receptor signaling pathway
Species: Xenopus laevis
Database: Gene Ontology annotations
Description: A G protein-coupled receptor signaling pathway in which the signal is transmitted via the activation of adenylyl cyclase activity which results in an increase in the intracellular concentration of cyclic AMP (cAMP). This pathway is negatively regulated by phosphodiesterase, which cleaves cAMP and terminates the signaling.
Identifier: GO:0007189
Synonyms: adenylate cyclase-activating GPCR signaling pathway; G protein signaling, adenylate cyclase activating pathway; G protein signaling, adenylyl cyclase activating pathway; G protein signalling, adenylate cyclase activating pathway; G protein signalling, adenylyl cyclase activating pathway; G-protein signaling, adenylate cyclase activating pathway
Parent terms: is a adenylate cyclase-modulating G protein-coupled receptor signaling pathway
Child terms with annotated genes: adenylate cyclase-activating serotonin receptor signaling pathway (1); adenylate cyclase-activating adrenergic receptor signaling pathway (1)
Aspect: biological process
Evidence codes: IDA direct assay; IEA electronic annotation; ISS sequence or structural similarity

Genes annotated directly (3):
- adcy9.L (adenylate cyclase 9 L homeolog): acts upstream of or within, ISS
- crhr1.2.S (corticotropin releasing hormone receptor 1, gene 2 S homeolog): acts upstream of or within, ISS; IEA
- p2ry11.L (purinergic receptor P2Y, G-protein coupled, 11 L homeolog): acts upstream of or within, IDA PMID:17977530

Genes annotated directly: acts upstream of or within, IEA (15):
- adrb2.S (adrenoceptor beta 2 S homeolog)
- pth1r.S (parathyroid hormone 1 receptor S homeolog)
- gpr4.S (G protein-coupled receptor 4 S homeolog)
- pth1r.L (parathyroid hormone 1 receptor L homeolog)
- drd1.L (dopamine receptor D1 L homeolog)
- drd5.S (dopamine receptor D5 S homeolog)
- crhr1.S (corticotropin releasing hormone receptor 1, gene 1 S homeolog)
- crhr1.2.L (corticotropin releasing hormone receptor 1, gene 2 L homeolog)
- adrb1.L (adrenoceptor beta 1 L homeolog)
- adrb2.L (adrenoceptor beta 2 L homeolog)
- drd1.S (dopamine receptor D1 S homeolog)
- drd5.L (dopamine receptor D5 L homeolog)
- drd1c.S (D(1C) dopamine receptor S homeolog)
- drd1c.L (D(1C) dopamine receptor L homeolog)
- gpr4.L (G protein-coupled receptor 4 L homeolog)

Further genes annotated to more specific terms (1):
htr7l.S
